Organism: Homo sapiens
Source: Enrichr library DepMap CRISPR GeneDependency CellLines 2023
Set type: genes whose CRISPR knockout reduces the fitness of a cancer cell line
Resource: https://depmap.org/

Genes (320):
LGALS9B, SUGP2, EIPR1, CD46, KHSRP, ENSA, SFTA2, HDGFL2, LSM12, MED7, CDC42SE1, KIF14, MED24, NME2, HSBP1, CHD1, NDUFA1, MINDY2, UNC119, CYFIP1, PRAMEF18, PARL, MPRIP, ARPC2, TCERG1,
OR2T27, OR2M7, MT2A, NCKAP1, LCN10, CR1L, DHX30, CEP131, VPS4B, ZC3H13, AMY2A, MYBL2, EDC4, SUZ12, AQP7, H2AC25, MAEA, CDH1, TNNT2, ILK, SDHA, KRTAP5-1, EFR3A, GAGE12H, MRGPRX3,
POT1, RSAD1, LRRC37A3, HAPLN2, KRTAP5-3, SOWAHC, STN1, C1orf122, ITGB5, UQCR11, ZC3H3, CIT, MED10, EFNA3, OR8A1, HIGD2A, NDUFA6, PTP4A2, BMF, GPAT2, CTC1, NDUFA8, SLC4A7, ACTN4, RIMBP3,
NKX2-5, TADA3, OR2T8, PTTG1, GMNN, UGT2B11, SRRM2, KRTAP4-3, NDE1, MYO1H, VPS4A, SNRNP48, TFAP4, NDUFA10, INS, HLA-C, RFC1, CXCL1, NDUFS7, SLC25A5, OST4, LRRC37A2, MT1G, UPF3A, SMIM3,
MCPH1, CAMLG, UQCRQ, USP17L10, ZFP36L2, RBM10, NDUFV2, CCNC, LGALS9, C17orf58, COQ2, PPARGC1B, PTK2, LSM14A, VPS52, HEXIM1, METTL15, GGTLC1, CRAMP1, GRHL2, KRTAP12-4, H2AC7, ESRRA, PDS5A, EHMT2,
TP53BP2, TLN1, ARF1, JAZF1, ARMCX6, MSL1, ADSS2, POTEM, C8orf33, CHMP1A, GOLGA8M, MARK2, BRI3, STRIP1, AP3S1, SDHB, CSH2, OR6C6, CROCC, TRIP13, HTT, KRTAP4-9, MXRA7, NUP35, JMJD6,
CTNNA1, MZT2A, GOLGA8N, DUXA, ZFC3H1, CSDE1, ZNF236, PFDN4, EPOP, OR10A4, GET1, TTC7A, RHBDF1, LIMD2, MRPS27, NONO, SCAND1, PLG, AGAP9, RAB6A, RBM33, C9orf78, MEAF6, NDUFAF3, KRAS,
NSMCE2, MRPS15, MRPS31, ITGAV, NOS1AP, PLEKHM1, MRPS35, IFITM2, SPTSSA, NPEPPS, TPRKB, PHF12, PTPN1, SLC7A5, VPS53, DCP2, PDCD6, TIMM8A, TRIM28, SINHCAF, CACNB3, LCE1B, RELA, JUP, TMSB10,
SCRN2, TOR2A, TMEM127, TYRO3, ZNF468, RPRD2, YAP1, PARD6B, SPTLC2, SSBP3, AQP12B, PRAMEF20, BMPR1A, INTS15, TIPARP, ATXN10, BIRC6, NDUFB4, TEAD1, OR1E2, RFWD3, ZNF506, COXFA4, PXN, ABHD17A,
ISCA1, ZNF284, PCNX3, POTEH, CA5A, OR4K1, RHPN1, CBLL1, RAB10, COX6C, LIN54, SLC3A2, COIL, UBE2H, EIF5B, SSX5, MIX23, PARD3, TCF7L2, NDUFS1, ZNF91, TM2D1, JUNB, OR2M3, LRRC37B,
BICDL2, WDR26, ERBB2, PKN2, PAK2, ARHGEF7, OR2L5, KRT18, ESPN, FERMT1, MALL, PDCL, TEN1, RGPD4, TBL1XR1, FOSL1, SLC25A10, NDUFB6, MUC20, CYC1, CTAGE9, GALP, HK2, GLRX5, LLPH,
CNIH4, PNISR, BET1, LCE3A, MAP1LC3B, HSPA13, IDH3A, SHOC2, NDUFS2, GRK2, RPRD1B, CIAO2A, CPAMD8, OR4C46, MBTPS2, APEX2, SEC23B, OR4N2, PDPR, NDUFB2, IRF2BP2, TSPYL5, H2BC26, SEC62, POLQ,
RAF1, GSDMA, DNAJA1, TUBB4B, FAM120A, NDUFA2, ZFP36L1, MZF1, DNAJB6, RHOA, SREBF1, TRIP6, GJD3, PARS2, ATP5PO, CDC25B, GOLGA8R, GOLGA6L6, SPRING1, CNN2

Gene list: NCI-H747
